# principal artery to forelimb

Organism: Mus musculus
Source: Alliance of Genome Resources curated wild-type expression
Aspect: anatomical structure

Genes expressed here (1):
- Dll4 (delta like canonical Notch ligand 4): (TS23, knock-in reporter) PMID:15923152

Identifier: EMAPA:16811
Parent terms: part of intersegmental artery
